globe disease
Homo sapiens, Harmonizome dataset DISEASES Text-mining Gene-Disease Association Evidence Scores

Set type: disease
Association: gene-disease associations from automated text-mining of biomedical literature
Measurement: association by text-mining

Genes (2034):
RHO, RB1, VEGFA, MYOC, CDK4, CFH, CDK2, SAG, RPE65, PAX6, ABCA4, RBP3, CCND1, TP53, AKR1B1, CRYGS, RPGR, TGFBI, CDKN2A, CRYAA, CRX, PABPN1, CDKN1A, CRB1, LAMA3,
GUCY2D, BEST1, CD4, CDK6, HTRA1, AQP4, CYP1B1, OPTN, PDE6B, FN1, TGFB1, FGF2, TGFB2, INS, GJA8, RLBP1, DCXR, ALB, AIPL1, RPGRIP1, MITF, IFITM2, VSX1, RS1, LOXL1,
CASP3, NYX, PRPF31, CRYGD, NR2E3, NDP, E2F4, CEP290, NRL, USH2A, TNF, CDKN1B, RBL2, OPN4, SOD2, GJA3, RCVRN, CRYAB, CRYBB2, MRAP, ICAM1, CRYBB1, VSX2, RDH5, TULP1,
PRPH2, DPT, MYO7A, MMP2, ELOVL4, CRYGC, FOXC1, ROM1, IGF1, PLIN2, TIMP3, GRK1, CFB, RDH12, MMP9, AKT1, FZD4, CAT, CACNA1F, MIP, E2F3, PRCD, ESD, WFS1, NPTX2,
CHM, HEYL, CHST6, PLAT, CCL2, E2F1, TYR, WDR36, TSPO, OPA1, PITX2, PCNA, CCND3, GFAP, CNTF, BFSP2, KRT12, STK38, COL8A2, OAT, IL1B, DNTT, TJP1, CD79A, FLT1,
GPX1, JUN, IL6, ATXN7, MFRP, MDM2, MERTK, IMPDH1, OCLN, ACE, CRYGB, CRYBA1, CRYBA4, GPX4, TRPM1, GRM6, GPX5, FOS, OTX2, BAX, FOXE3, LCA5, CA2, OPA3, BDNF,
KERA, GPR143, CDK1, EFEMP1, PLG, TIMP1, TNFRSF1B, FLNA, CNGA3, HLA-C, PEX19, EYS, PRPF3, SLC4A11, PRPF8, DNAH8, HBA2, CERKL, FGF1, CCN2, LYZ, RDH8, POU4F1, NGF, HBA1,
USH1C, KRT3, GLB1, BBS1, IKBKG, HRAS, TICAM2, CRP, GUCA1A, CCND2, IL1A, CAST, CX3CR1, LUM, ATOH7, PDE6A, C2, RP2, HLA-B, TIMP2, PCDH15, COL18A1, EDN1, FTL, LTF,
TYRP1, TLR4, NPR1, BBS4, CD68, PGF, COL11A1, NPHP1, GUCY2C, CDH23, GALK1, GJA1, E2F5, SORD, PARP1, GLUL, TSPAN12, PLEKHA1, COL2A1, ARL3, KIF21A, MMP1, C3, CRYBB3, LTBP2,
FBN1, CNGB3, GSR, ENO2, PITPNM1, GNAT1, LRAT, MFN2, BFSP1, GREM2, NOS3, RBBP4, KDR, HCCS, KCNJ10, SLC6A1, GUCA1B, THBS1, MBP, PITX3, PTGFR, CYCS, THY1, FBXO7, KCNV2,
RP9, CRYBA2, GSTA4, GSTA3, MTHFR, HMCN1, CNGB1, GSTA2, GSTA1, ACKR1, RP1L1, CFHR3, SST, ITGAM, DECR1, CXCL10, FASLG, AIF1, GNAT2, CABP4, DCN, LRP5, MOG, STAT3, TNC,
CA4, LIM2, SEBOX, CD34, RCC1, TF, ANGPT2, EDA, APOE, HSF4, CP, LTBP3, HIF1A, HLA-A, CXCL8, UBIAD1, ANXA5, SMARCA2, SOX2, FTH1, BBS2, MNX1, AXL, PCARE, F5,
MYBL2, MLANA, MMP3, VCAM1, WT1, ZNF469, H3-3B, H3-3A, H3-7, CFHR1, CDC25A, HDAC1, PDE6G, GPR179, STRA6, RIMS1, TAC1, POMC, RD3, CA5A, TLR2, SYP, TACSTD2, CALB1, CAPN2,
NARF, PITX1, ID2, MYOD1, CDHR1, SERPINF1, HSPA4, NHS, SIX6, NPHP4, CRB2, CYP4V2, RAB8A, MTOR, NR3C1, RING1, PTCH1, CCR2, IQCB1, GJB6, GUCA2A, PPARG, USH1G, CARD17P, NXNL1,
PDC, AIFM1, ARL6, G6PD, FAM161A, CDKN2B, BCL2L1, SRC, CSN1S1, GPNMB, GAPDH, AK6, TTR, PTGS2, IFNB1, ELANE, GDNF, OPTC, MBD5, NES, APPL1, PHOX2A, IL2, TLR3, SKP2,
EIF2AK3, HDAC9, FGFR2, DHX9, BMP4, CD44, POU4F2, CDKN1C, LCN1, SNRNP200, LCK, AHI1, ADCYAP1, HSPG2, MPO, F8, PDE6C, IL1RN, IL4, DCT, MATK, NTF4, ACTG1, CA14, IMPG1,
DSE, PDGFB, UNC119, CCNB1, IL10, TNFRSF1A, BCOR, PALS1, AHR, SMAD2, GALT, BEST2, MYC, ALMS1, PITPNM2, CCNE1, PTER, ABCC6, ESCO2, ATP7B, RNGTT, NOTCH1, ESR1, HYCC1, WHRN,
LACRT, NMNAT1, MKKS, NF1, EGFR, ANGPT1, IGFBP3, ANGPTL7, PER1, SIX3, SLC1A3, VWF, CASP9, MAF, GSK3B, BBS5, PBK, CTSC, CLRN1, GSN, MUC5B, SERPINE1, HMOX1, ACTB, CASP8,
CA6, CDH1, LMX1B, BBS12, HEY2, ADGRV1, SRBD1, SIX1, C1QTNF5, PTGDS, CXCL12, VEGFB, GJB2, IMPG2, EPYC, SHH, ZNF644, GDF6, CXCL9, CCR5, CNNM4, BDP1, NLRP3, F2, SMARCA4,
COL8A1, IFNA1, TTC8, MAPK8, PRB3, MFN1, DDT, SPARC, PLEKHA7, AQP5, PRSS21, NOD2, CAV1, SKP1, TXN, GCNT2, MYD88, CA13, CHKB, SERPINC1, PDE6D, LOX, PTPA, SIRT1, CAV2,
OCA2, SELE, OCRL, PDYN, LGALS4, E2F6, BBS10, CD80, BBS7, PTEN, CA12, CDK7, RNASE3, PPT1, ACP3, BMP8B, CLDN5, CFI, AGER, RPGRIP1L, CCL3, TMCO1, MLXIPL, CCNA2, CCL5,
RAX, CLUL1, XG, PCMTD1, MMP14, OLFM2, ARL2, CREB1, DHDDS, TFEB, DEK, TUB, PRL, CDK9, LIPC, UST, CCNDBP1, NGFR, CDH5, NRP1, PER2, ALPG, ALPP, ALPL, PROS1,
HLA-DRB1, CA7, CD46, PANK2, MYH9, MAPK14, TMEM114, RGR, IL17A, KDM5A, CDKN2C, GSTM1, TOPORS, PAX2, PRTN3, COL4A1, PRR4, PHB2, SDCCAG8, ATM, B3GAT1, SPATA7, TSHR, TMEM126A, PPP1CA,
GSTT4, CLN3, GSTT1, CDK5, CERK, MAPK3, RAB3GAP1, CALM2, CNTLN, CFHR4, DAND5, CRYGA, CDKN2D, CALM1, FOXP2, LYVE1, CIB1, NUB1, CALM3, AGTR1, PSMD10, SMAD3, MYOG, FSHB, SFRP1,
EDN2, FMOD, AQP1, PPEF1, RRH, HSP90AA1, FOXP3, VEGFC, PRPF4, FSCN2, FBLN5, CRYZ, CASQ1, SLC4A4, EIF6, ARR3, CD59, STK38L, SUB1, ATF4, RASGRF1, TULP3, MYCN, CSF2, ABHD12,
ADAMTS10, CCL11, CXCR3, LAX1, EPHA2, LMNA, MCOLN1, CA5B, PROM1, CAPN5, E2F7, PRRC2A, BIRC5, DHFR, HRH1, NF2, ZEB1, CA8, SDR9C7, PHYH, RAP2A, HMGB1, ARID4A, TAC4, CDK13,
TFRC, CTSD, HSPA8, GUCY2F, PVALB, CHML, GCDH, HBP1, CHN1, CA1, CCR3, DES, HSPD1, CHKA, OPN1MW, NPHP3, C5AR1, NFIC, PSIP1, STAT1, RAC1, CA3, NFIX, ATF6, OLFM3,
CADM1, VCAN, BCHE, GJD2, TFE3, PSENEN, CDH2, CASQ2, ABCA1, RAC3, EP400, IL2RA, CR1, VIP, NTF3, NDUFA1, EDNRA, P2RY2, CTSS, IL1R1, RIPK1, ZHX2, CNR1, MGST1, RAB27A,
DDIT3, GTF2B, EGR1, TDRD7, GYPC, F13B, MMD, ST18, CHMP4B, APOB, C19orf12, SPG7, NPS, MIF, KLHL7, TMTC1, SERPING1, TPT1, TG, COCH, CTLA4, B2M, MET, KRT18, KIF14,
CD40, CC2D2A, PMEL, ATP6AP2, CLU, HEPH, PTGDR, BGN, MAP2, TH, GNB1, TBCC, BLOC1S6, SMOC1, CDC6, MTRFR, FRMD7, SEMA3A, ENO1, NID1, RPS6KB1, IRX3, FLVCR1, PON1, PIDD1,
SP1, IRX6, SELP, NOG, MCM7, SCARB1, TAT, TRH, XIAP, TFEC, CCL4, EDNRB, SUV39H1, NFE2L2, BCL2L11, MMP8, TTPA, PDGFC, ELOVL5, OPN1SW, EFNA5, EPO, SRPX, ALDH1A3, CDK11A,
CHEK1, LRIT3, CMA1, ANG, FAM20C, TFPT, PYCR1, BCL2, IGF1R, FOXC2, DNAJB12, GABPB1, TLR9, CCNE2, TLR5, CD55, HLA-DMA, GOLPH3, CALCR, DNMT1, WDFY2, NELFCD, ABCG2, SLC16A12, SRCIN1,
VLDLR, NXNL2, DHX30, FRZB, CLDN7, GSS, CXCL1, MMP10, SKIC2, RFC5, LTA, AR, ANK1, CA9, KNG1, FGFR1, ASB10, ERBB2, CLDN1, MC1R, TMTC2, CST4, TENT5D, HSD17B1, DNAJB1,
TGFB3, SDCBP, TRIP11, SEMA4A, JAG2, MIR184, MKI67, F3, OPN1LW, MAK, SMAD7, RFC3, BMP7, CRB3, HK1, VAX2, APAF1, HVCN1, H4C3, H4C2, H4C1, H4C6, H4C5, H4C4, H4C12,
H4C11, H4C9, H4C8, H4C15, MPDZ, PDE5A, H4C14, RAI2, COL1A1, H4C13, H4C16, CYP11B1, PAX3, KLK15, MGAM, IGFBP2, TRRAP, VAX1, PRPF6, FGF7, SIX5, SLC50A1, AGBL4, SHROOM2, PIAS3,
HSPA5, EBP, POLR2B, DR1, YY1, AOC3, NCAM1, DNM2, CFAP418, CASP7, IFNA2, KRAS, CXCL2, CLN8, CASP14, ESAM, ADAMTS18, CCDC126, TGFBR2, DNASE1L1, CYBB, COL5A1, TERT, CASP2, ELN,
KEAP1, TRIM37, DHDH, EPOR, BPIFA2, KCNMA1, PHB1, SOCS3, BEST4, RFC4, LMLN, RFTN1, CALB2, NOA1, TXN2, TEN1, ADAM9, CBS, GABRR1, GK, CLCN7, CCN1, CISD2, PPP1R12A, DICER1,
PRDX6, RBAK, SLC17A7, POC1B, SUCNR1, ROBO3, APOA1, JAK2, INSR, AIRE, CAMP, ELP4, LY96, CCL13, CFHR5, TBP, PLAU, ZFYVE26, CFHR2, PITPNC1, CREBBP, RBBP9, PARL, MDM4, SIL1,
GRIA2, DGKZ, PPARA, JMJD6, CHMP4A, GSTP1, B3GLCT, MUC16, CD36, IL17RC, MBTPS1, GADD45G, HLA-E, SMAD5-AS1, GSAP, MED4, TGM1, INVS, RET, RBFOX3, MS4A2, HP, MAP4, PDE6H, SOCS5,
ATG5, DPYSL5, CST3, TYRO3, ADSL, MPIG6B, CLDN19, PLA2G6, CX3CL1, GADD45A, EIF2B4, LEP, FIZ1, TAF8, MSRA, OSCAR, ALLC, CTNND2, CCDC66, HPR, LDHA, SLC25A16, SLC2A1, IRS1, GCG,
OTX1, TCIRG1, TP63, PRF1, TFAM, TGM2, OLFM1, ROBO4, VIM, SLC24A5, ID1, PPP2CA, RBL1, NOVA2, CD40LG, CD69, CD86, FGFR3, MDH1, BMP2, LIN9, GRIA4, ARHGAP6, HSPA1A, NIN,
MYLK, TBK1, VANGL2, NPPA, ADAMTSL4, E2F8, MKS1, HSPA1B, TST, ADM, ALDH3A1, SLC7A4, ERBB3, SERPINB1, TCF4, SRY, SAP30, RNASEH2A, EFNB2, COL11A2, FUS, COL11A2P1, MARS1, IGFBP1, REN,
JDP2, PRKN, SBK1, CXCL11, CSF1R, PART1, SMYD2, AATF, NEFH, BRCA1, PROX1, VPS13B, RFC2, CHAT, NDUFA3, SYBU, OFD1, SPP1, TAP1, P2RX7, ATIC, CCNH, OR2AG1, HMGCR, RBBP6,
SCARB2, TMEM67, MEIS2, ROCK1, COL4A2, IFT140, CCL20, HMOX2, MPPED2, PITPNA, ZIC2, RBP4, ITGA2, HSF1, CTSA, CDH11, RBP1, BTAF1, ECT2, PALM2AKAP2, MORF4, F10, PTH, LARS1, OPN1MW2,
IVL, NDEL1, NRAS, SRD5A3, ADORA2A, LCAT, LDLR, DNASE2B, SHISA6, PRELP, MAPT, RFC1, PRDM2, GPX3, FBLN2, SNX3, GRIA1, FYCO1, ADCY2, FOXO4, HFE, LIN54, TLR1, PLA2G1B, GPR158,
CD99, LGALS3, LHX2, IGF2, EMP2, HSPB1, WDR19, XPOT, PGK1, SLC24A1, OTC, GLDN, KARS1, DHCR7, PISD, CDC42, RHBDL1, HGF, PRDM5, HOXA1, KIF13A, FUT2, FZD1, DDX1, MUC4,
LAMA1, PLXDC2, BRCA2, H2AX, SOX10, RXRA, GAS7, ADORA1, RPL34, CCDC28B, NPY, EFEMP2, CBARP, DYNLT3, ARF4, NEUROD1, MFAP2, MDH2, DNMT3B, SPHAR, LINGO1, ARRB1, XPO1, COL1A2, MMP13,
COA8, SNW1, OGFR, XBP1, BSG, CAPN10, MINK1, C3AR1, ATP6V0A2, LTBP1, SLC5A6, LPCAT1, SECTM1, OSTM1, FRMD6, PPP5C, AGK, DDX47, GOT2, STAT6, CTSB, MAPK9, CLN6, SALL1, PTGER3,
TOB1, CTSF, MCM8, NELFE, ALDH1A1, CCL17, OR1E1, IFT88, CPVL, ITGAL, EIF4EBP1, DCDC1, BRWD1, FEN1, MEF2C, A1CF, TBC1D17, HAND1, ANOS1, CRLF1, NOL3, PPP2CB, KIF3A, MAP3K5, FBXW2,
MTMR10, REV3L, TULP2, CHRDL1, PPP6C, ATP2B1, HBB, BSN, WRN, ARL13B, SLC17A5, ERG, MUC1, MAP1LC3B, GGT1, CHI3L1, LIN52, OTUD7A, DOCK3, CSNK2A1, ADRB1, RAC2, VCL, SRSF2, FBLIM1,
FLVCR2, MMP7, TKT, NRTN, BAK1, SAA1, NID2, FBN2, TES, LPA, PPP1CB, FYN, IL3, HNF4A, STS, S100A4, KAT2B, EFTUD2, COL4A3, KRT14, THBS2, MAP1B, GUSB, GAS1, AQP3,
PPP3CC, S100A8, DKK3, ACAN, RHD, SBF2, UHRF1, MYO6, MBTPS2, PPP3CB, SNCG, ADORA3, CFP, CD276, NDUFA5, SRSF3, SPI1, TCF3, IDO1, POMGNT1, DCX, GH1, LIG3, S100A9, IRF6,
PPP1CC, IL27, SLC35D2, KIFC3, TANK, GOT1, CD163, CXCR2, LRP6, ADRA1D, PRKCG, CDC25C, DNM1L, CCR1, ODC1, PPP3CA, CYP27A1, CDON, GNA15, CST1, RDH13, FOXD3, RECQL4, SCGB1A1, ZNF692,
ACHE, NOS2, EI24, MYO3A, SYK, VDR, TAS1R1, SLC23A2, FAM161B, GAD2, IGFBP5, CCL22, BTD, CHRD, DIAPH2, FOXF2, SERPINA4, RARB, SCG2, BMI1, BANF1, AMD1, PMM2, PIGF, CKAP5,
FOXO1, DOCK9, PIK3R3, VANGL1, ACO2, PPEF2, DGKQ, HBEGF, TP53RK, PTPN11, MYF5, OSGEP, KCNIP3, REL, GH2, GCLC, PDGFRA, FADS1, NCK2, SALL4, INPP5A, TGFBR3, VASH1, GLO1, RAB3A,
HINT1, MAB21L2, LOXL2, CTRL, NCAN, DMBX1, MTM1, HBD, RAB1A, FOXL2, ISL1, PYGM, ARSI, NRP2, SLC7A14, CDC7, TOP1, PPIG, OGT, SUMF2, FNBP4, PCOLCE2, HS6ST3, MECOM, POU6F2,
NCAPD3, KYAT1, TXNIP, RAB3GAP2, TRAPPC6B, ZNF81, GNA11, CALCA, CDR2L, MYB, USP4, CCNT2, MCM2, SRRM1, NR2E1, TBCE, ERCC2, VIPR2, DMPK, ITGA4, SETD1A, DLL4, CACNA2D4, MPP4, ZNF558,
SRSF5, SPG11, PSMC6, ELOVL2, SDC2, PTPRG, CNOT3, RHOD, ATF3, SIGMAR1, ACP2, TFAP2A, EZR, ILK, NFATC1, TNS1, CLDN11, FDX1, LZTFL1, NFKBIA, KRT8, PGR, CFD, TENT5A, PKD2,
GAP43, CHRM1, CD22, SERPINH1, RNASE2, KLKB1, FLG, TFDP1, MYEF2, CRYGN, TRPV1, SSTR2, HLA-DPB1, USE1, WDR11, KCNJ12, HDAC2, NRN1, ISL2, FNDC3B, LHFPL5, DLL1, PDGFRB, WARS1, SLC23A1,
MSN, AGT, THOC1, MAPK1, CNGA1, SDF4, PRDX5, SLC24A2, PCDHB10, RBBP7, OGN, RSPO1, PTPRC, TYMS, PXN, FKTN, KLHL27, SMOC2, MAG, UCP2, TIMM8A, EHBP1L1, CAPNS1, FNBP1, MAOA,
CHRFAM7A, EXOC6, FBLN1, GPR161, TGFBR1, HPX, STC1, LATS1, CXCL6, POLG, NDN, TSEN54, EIF2S1, S100B, EYA1, PADI2, NOX4, MRFAP1, SMAD4, KITLG, ALK, RERE, WIPF2, XRCC1, WNT3A,
POU3F4, GRWD1, OPRM1, COX5A, UACA, ALX4, PNMA2, KLHL17, MIRLET7B, NOS1, TPM1, CABIN1, MICA, HSD11B2, PRICKLE2, SELPLG, F12, INPP5E, ROCK1P1, PIN1, STAP2, PITPNM3, CDT1, UMODL1, CORO1A,
RBPJ, FOXQ1, TNMD, GPR135, CLCN2, GPR157, FHL3, LAGE3, RNF113B, CS, DYNLT1, APLNR, KMT2A, SLPI, BLTP3B, CYP1A1, HTN3, GNGT2, CTSL, DTHD1, GLB1L3, OGFRL1, RP1, IGSF21, IL18,
ZMPSTE24, ADGRL3, EXTL3, CREM, DGKA, THBD, FKBP1A, PFN1, SLC45A2, SLC16A8, KDM6A, IRF1, SLITRK6, HMGA2, COG2, SYNRG, AANAT, PON2, ARG1, MATN2, ERN1, LEF1, ANXA1, ANXA2, BAG1,
TP73, DOCK11, GLS2, PSMB5, TPO, CARD10, WNT5A, TNFAIP6, AKR7A3, C1QBP, CD19, CALD1, TPSAB1, PPP4C, CNBP, KLHL20, ZNF266, IL13, TNFSF10, SLC4A10, CNOT2, SLC1A7, LORICRIN, ZNF222, CTNNB1,
APOA4, ZNF513, ZNF408, BCR, KLK1, SMARCB1, MFSD6L, DNAJC24, RADIL, GLB1L, TSHZ2, IMMP1L, DEPDC4, PRPS1, ERP29, SEMA7A, SAA2, P2RY14, TMEM216, GAN, FLT4, ZKSCAN7, NCOA2, ZP4, BCO1,
JAK3, NGB, RAB39B, DKK1, APOH, MSRB2, B4GALNT2, CYP4B1, ID3, RDH10, BAG6, ESRRB, BIRC6, TMEM63B, TBCD, ANGPTL4, IGFBP6, AADAT, NBPF1, MME, TRPM3, CASK, CCNG1, EXT1, IGFBP7,
LAMP1, ZNF629, ZNF569, ZNF763, ZNF501, DEFB4A, RHOA, FGF10, RCBTB2, CTDP1, FOSL1, SH3PXD2B, PF4, LAMB4, GLS, CAPN1, TDRP, MCM6, EIF2B3, PKM, FUNDC2, INO80B, MINAR1, CANX, SSTR3,
BLID, RNASE7, EMC3, CHD7, PRMT3, MGP, KIR2DL4, HAMP, POLDIP3, C4A, MYO5A, UBE3A, CXCR1, SPSB1, ALDH18A1, CLEC11A, GABRR2, PATJ, UCP1, CRYM, DAG1, SEC14L1, AURKB, PDIA5, RELA,
CUL1, ZNF44, RASSF3, GPR75, VSIG4, MARK3, CHRNA4, TNFRSF18, JCHAIN, PDZD7, VAV2, PLVAP, CNOT8, ARHGEF16, ADAMTS1, FZD6, TMEM182, IKBKB, MVB12B, CAPZB, ARPP21, NPY2R, HLA-DQA1, CTCF, VHL,
VRK1, RAB27B, BACE1, KRT15, SCP2, DHX38, HJV, LGR4, RALA, MTPAP, MATN3, GPR32, SLC6A6, CCDC27, S100A7, TNFSF18, RTKN, C12orf57, RND1, PTTG1, ODR4, KLHL23, MTERF3, SMUG1, HMGCLL1,
INSM1, UCHL3, ANP32A, SMARCA1, COL13A1, HRG, PRMT5, CYP1A2, HDAC3, SMYD1, BBC3, PDLIM1, NAGPA, AP5Z1, FGF19, SLC4A7, RICTOR, RPS6, AQP9, ZDHHC23, BCL6B, ZNF674, LYST, COX7B, SELL,
CCNC, CUL2, PSD, CCR7, AOC2, SCGB2A1, CCL4L2, PRDX2, TFR2, PFN2, LGALS1, MXD3, PROM2, IL6R, TIMM44, EPCAM, RBM39, CUL7, COL4A4, HSD11B1, RBBP8, NEFL, UBTF, TSC2, DDIT4,
ATXN3, TBC1D7, DSCR8, TMEM70, LRP2, HNF1A, CCL4L1, ABCA12, MC5R, AKR1A1, KAT5, HACL2, DUSP26, NFAT5, H6PD, OSM, LST1, NCOR1, KCNQ5, C12orf56, SAMD5, MRPL47, RAB42, SRP72, HLA-DRB5,
OR10K2, DMD, KCTD5, NINL, BMP6, IVD, ELAVL1, SERPINB2, TNFRSF21, LAP3, MEN1, PLCB4, CISH, MREG, EPHA4, TMEM217, SOX1, MAP1A, HESX1, ADAMTS9, BMP5, PYGB, SCYL1, PTPN12, KDM5B,
PPM1D, HSPB8, ATF7, PRRG4, KLF13, INTS11, CETP, HPGDS, TTC36, PYGL, FRK, BBS9, NECTIN1, CCL7, IRAK1BP1, CLIC1, PCM1, RDH11, FGF5, SLC9A7, MEFV, RAB28, UNC5B, LCT, GDF3,
SOD3, TBC1D21, CCDC167, ZNF343, OGG1, SLC48A1, DDAH1, MSRB1, COL9A1, EDN3, PAX7, GSTM3, CD5, C1QTNF9B, RBFOX1, TIAM1, TBCCD1, NPAT, IGHA2, PEX10, TSLP, UBR4, SLC3A2, LIN37, KLF4,
UNC119B, HRC, SZRD1, EEF1A1, DSG3, PTMS, LTV1, DTNA, SNTB1, GPT, MLPH, HLA-DQB1, ZC3H11A, GGT2P, EHF, ADH5, CEBPD, AVP, POU4F3, CARHSP1, MTMR2, ALDH3A2, EARS2, ERCC6, VAV1,
SEMA6A, ITGA1, POU3F2, CLCN6, DRAM1, GPHA2, SPTBN1, TBL2, IGF2-AS, RTN1, POU5F1, CTSV, CSPG5, OR6B2, SACS, ESR2, AVIL, SCX, TACR1, AQP12B, DYNLL2, CEP97, PRRG3, SOCS1, CCDC102A,
NBPF12, CHST7, OCM2, LTB4R, CHRM5, CIB2, DCAF7, NMT1, MIR17, CLVS1, HMX1, VAV3, RAB2A, EPX, SLC16A4, SLC5A7, NBAS, LAMP2, PPFIA2, IRAK4, SLC5A8, OR10T2, BUB1B, ZNF41, MIB1,
SURF1, CXCL5, POU5F1B, SLC19A2, IDH2, NR0B1, TIMELESS, MYRF, MED12, VIT, GABBR1, FGGY, PRAMEF10, CACNA1A, LRRC38, WRAP73, HTRA3, KCNK2, IGLV3-10, LPIN1, NADK, ADAR, EED, SUCLG2, DEFB1,
KIF1B, MCF2, USF2, FES, MEGF6, UROS, GPR162, TRAF6, GC
